Organism: Mus musculus (genes given as human orthologs)
Source: Harmonizome dataset Allen Brain Atlas Adult Mouse Brain Tissue Gene Expression Profiles
Set type: tissue
Association: gene-tissue associations by differential expression of gene across tissues
Measurement: gene expression by in situ hybridization

High expression (442):
TSACC, CAVIN1, UTP6, ATP4B, TAPT1, CHMP1A, NCCRP1, HEBP2, KLHL12, HAL, BBS7, RPL35A, APOA4, MYO1A, COL14A1, NAALADL1, CD151, SLURP1, GPHA2, TIGD4, ZNF559-ZNF177, SLAIN1, MALL, PFN2, MRPS21,
EIF4B, ITPR3, CMTM2, EIF5B, KHK, CMAS, TRIM33, ASTE1, KARS1, ASIC5, SMO, ZNF511, NOD1, TMEM62, DMRTA1, METTL14, PARP16, KIFC1, CAST, ENGASE, MRPL30, CSNK2B, PRELID3B, WDFY4, NIPAL1,
FAM199X, ARHGEF11, UBQLN1, KASH5, AHNAK2, AXIN1, BTBD6, LSM3, MVK, CPLX1, AEN, CDC34, GEM, MRPS22, RFK, TRMT1L, PRRG1, DCN, CEACAM19, LIMK2, COPS5, SIGMAR1, TACR2, G6PC2, CABYR,
LRSAM1, SLC15A5, DOK4, SMCO1, PFDN2, ING1, ALMS1, WDR5B, PAFAH1B1, OR13G1, DCUN1D4, KRT13, DIPK1A, TRMT10A, MS4A6A, SMPX, FZD8, SLC27A4, CPNE1, SIAH3, RGS19, EXOSC1, CABP2, TMEM242, GNG3,
GMPR, MARF1, GHSR, MOB3C, SNX8, URB2, TAS2R60, PAIP2B, SAMD3, SGCB, RNF208, UBE2V1, SELENOO, RBMS1, GTF3C5, MIEN1, GPR157, MT-ND3, SOWAHD, LIPE, DRC3, WDR1, BLMH, MTF1, PBRM1,
ECSIT, SLC9A8, VTA1, SPATA9, AANAT, LIMS1, MRPL12, VAC14, HMGXB3, EDN3, GALNT12, ANAPC2, PCYOX1L, GPX2, GHRH, MAFG, ISG15, LCOR, ZNF2, NAA15, UFC1, ZNHIT1, STOX1, NSUN5, CDK2AP1,
DMAP1, TAS2R1, SLC11A2, PILRB, VSIG10L, SCAPER, KGD4, SPTY2D1, PIK3CG, RAB13, PPP2R2B, ADAM9, WDFY3, CDCP2, SYNRG, RNF181, HNRNPR, PRRX2, PPHLN1, CLTA, THOP1, ZNF519, EHMT2, GNE, BCAS3,
NCOA7, UTS2B, WNT10B, PTGES3, KRT28, SNRPN, LYSMD1, NDUFAF7, TM2D1, DNAJC25, PAK2, SLC9A7, TMPRSS5, DDIT4, ARHGAP35, DDX60, CHPF2, NTF4, CISD2, EI24, TIRAP, BSG, HEMK2, KCNC4, LATS1,
SNURF, TYW2, NINJ1, ATIC, BCKDK, MSH2, ZZZ3, CLCN6, OR4K1, RTN3, GPR137, ATP6V1A, MRPL20, RTN2, ENTPD1, PAM16, DNAJC21, GSDMD, WDR76, HILPDA, TMEM234, PTCD2, AKR1C3, MAPRE1, TNNI3K,
ATP5PO, KCNJ14, PIGK, NFE2L2, DCAF15, BCL6B, SLC19A2, CORO1C, IRGM, BICDL1, SIT1, MSGN1, ITPRIP, SLBP, MFAP1, TNS1, TAS1R3, KCNS3, ADGRE1, GLRA4, DIO1, SVIP, LPIN1, CNIH1, USP5,
TMEM184B, DDB2, RALA, HLA-A, SLC4A8, ZFP37, CXCL16, GBGT1, RBCK1, COL13A1, CDKN2D, CTSB, CMC2, STMN3, GSTZ1, MOAP1, SPRTN, INTS1, AGPS, SUCLG1, ACBD3, PACRG, KLHL24, RARS1, CEP170B,
NDUFB10, PRAM1, FAM169A, SMG9, RPL14, ACLY, NR2C2AP, MYB, TGIF2LX, MOSPD1, TAGLN2, ANKS1A, ACTR1A, GPR183, TMA16, GABARAP, ZNF618, VDAC3, CUEDC2, OR4C3, NAA10, CYP2U1, ITGA1, SLC44A3, RTKN2,
IDH3G, MRPL39, LRRIQ3, DOCK8, NOL3, TTC9C, CCDC85B, LDLR, GFI1B, TRIP4, TNNT2, PEX14, DNAJC1, LSS, BABAM2, OR13A1, TRIM72, SMAD6, DNAAF5, REEP4, SART3, RGS6, MFSD8, HPD, DUSP28,
TCP11L1, BANK1, CCDC102A, HSD17B7, ZNF654, RRP12, WNT2B, HSPB1, FFAR4, EFCAB11, MINAR1, STPG3, ZMPSTE24, ARL6IP6, OAZ2, SLC9D1, MECOM, SERINC4, ATG14, NDUFV2, SLC30A9, CYP2R1, CHCHD2, NDUFV3, DET1,
LSM4, RAB2B, ZFP1, GSTM4, SSR2, GOLT1B, SGCA, CLN8, CIDEC, TOMM20, TMEM79, SYNCRIP, MBNL3, CYP7A1, MC4R, PIGZ, PRELID3A, C8orf74, VWA2, PCYT1B, E2F6, FAM90A1, NEK3, SLC5A7, DUS1L,
METTL6, TWNK, SAT2, MARCHF2, CSK, DLX1, FAM111A, CCS, MIMS1, PSPN, ZNF804B, ANXA2, PCYOX1, UFSP2, SLC60A2, PIP4P2, SNIP1, NSDHL, ALG2, MYC, HIKESHI, NCKIPSD, WWP1, CHCHD10, EXOG,
CMTM4, RNF157, SOX21, FASTK, GMFB, TRDN, CCR6, MTRES1, FANCE, NDUFB4, BCL7B, SLC25A5, SIRT5, STAMBPL1, LAMTOR4, TSC22D4, RHOV, MRPL19, HOXD9, MCC, TAT, SMURF1, PHF6, PMP22, UBE2N,
RPAP1, APLP1, PNPO, GTF3A, EDA2R, BRD8, GUCY1A2, MYL6, CHRM2, OAS1, AGAP1, HOXC10, MRPL33, SLC25A12, FDPS, BID, MYBL2

Low expression (416):
SCP2D1, SLC23A1, RNASE13, CLEC4M, EIF4EBP1, FBXO4, MMP14, DPEP2, SVBP, PDX1, CATSPERD, SNAI3, IFITM3, PTK2, CHRNA9, SYT6, CCNYL1, ZC3H10, PUM1, GPR132, WDR38, CYYR1, C1QC, FAM20A, OXGR1,
EPB41L2, LACC1, CCNT1, STXBP4, UGT2A1, LRWD1, PDE5A, C9orf152, S100A8, CDC6, RASD2, HACL2, NAA35, VOPP1, BHLHE40, POLR2D, TWIST2, ACOX1, KCNK15, TGS1, RAB5C, FCSK, CPXM2, EPOR, RAD51C,
PLA2G3, FOXH1, UGT2B17, SNX15, USP2, IFT38, SRSF11, JPH2, RAD9B, RSBN1, UGT1A4, WNT2, IL31RA, KRT15, BICDL2, KIF16B, ANO1, CES4A, TEX38, AIRIM, KIAA0825, ANG, CCN1, INPP1, PNPLA1,
C1QA, NEMP2, CFI, LTBP1, CNOT3, PTHLH, RLN1, SH3KBP1, TTC8, INTS14, ENOPH1, SAA2-SAA4, H2BC18, TTC13, SMC4, UCMA, CCL5, KCNK10, DKK1, DSG1, RTL6, OR4D6, TAFA2, SLC22A1, C7,
SYTL4, SLC13A5, MAD2L2, TYROBP, CD37, OTUD6A, ADAM29, LRIT1, EPS8L2, FAM47A, TUBGCP5, ZSCAN5B, CCL25, FGF3, BTBD7, TMEM236, BCL9, KIF4A, TCEANC, LEFTY2, KAT2A, RAB33A, RSPH14, TRPV4, DEUP1,
PRRC1, GPR3, ZNF496, PRDM9, TPRKB, EDNRA, GRK3, NEIL3, KLK10, ANAPC16, PRRG3, KLF4, API5, TRIL, KCNF1, RPL11, NHLH2, TNRC6B, PNISR, PTPN2, ZNF664, UQCC6, BMP2, YPEL1, COL18A1,
NXPH3, ARMC10, RPP25L, ZDHHC14, MYT1L, PRND, LIX1, ILK, ZNF717, EGFR, TAB2, RETREG2, TMEM245, EEF1G, LSM11, EFNA2, LOXL2, DNTT, CDKL3, MPPED2, SMARCC2, DUSP23, C1orf185, TTYH1, MAP3K21,
ZNF280B, GSTK1, MERTK, MPV17L2, CDK5R1, POLR2K, ZP1, CALHM5, KRI1, UGT2A2, ADNP2, NR2F1, CTSG, PPP1R3D, LARGE2, PIP5K1A, SPTBN1, YTHDF3, MACROH2A1, SHANK2, PPFIBP1, CD44, KCNJ9, AGBL5, NOB1,
ARG2, PDK1, MANSC4, NTF3, SAMD11, SDK2, PCK1, NUP107, SLC28A1, PKNOX2, SLC46A2, CTDSP2, ZBTB11, CRX, CLK4, TJP2, CLDN8, ZNF648, RFLNB, APH1B, CTSF, BCAR3, NFIX, WNK2, MMP25,
PPP2R2C, SEC61A1, KYNU, CCND2, SNAI1, SPATA2, SAXO5, DYNLRB2, CUL1, CYP2C9, PPP3CB, SAP130, OR2T1, SERGEF, MMP12, RGS20, CYP11A1, MED17, FGFBP1, TMEM256, SPG21, ANGPTL4, MYO1B, CIRSR, DPY19L3,
SUPT5H, TMEM68, APOLD1, PISD, C16orf46, C1orf52, SMOX, LRATD2, NYX, AMMECR1L, TRAM1, VGLL2, SRSF6, MRPS17, FAM234B, ZNF43, IGFBP4, PARP8, TAFA3, B4GALT4, EIF2AK2, MIS12, NOP2, RELL1, EDNRB,
RHOBTB2, ST6GALNAC3, APIP, DNM1, CGA, PLK5, RPE65, SELPLG, LUC7L3, LAMC2, ASRGL1, RRAGD, DOCK4, PABPC4L, C7orf25, LURAP1, CD300A, UBP1, C1orf54, TTC23L, MMP20, PTAR1, ABRAXAS1, IFITM5, LYG1,
WHR1, SPHK2, ARHGEF7, VTN, ZC3H11A, PSAP, METTL13, OR56A3, MYADML2, CABIN1, NCOR1, CYSRT1, SLC1A2, CRIP3, DGKZ, RGR, LOC102288414, CNEP1R1, PKDREJ, HMG20A, WFDC1, PSMG3, NUCKS1, BDH2, CPSF7,
CCBE1, TSPAN15, ADAM12, CUL2, SYNGAP1, OVCA2, UTP11, SUSD6, FRMPD2, HSD17B6, FCER2, RUNX2, SSTR4, P3H3, TBC1D20, LRP4, CYP7B1, SAMD7, SPATS1, DNAJC4, MRPL1, GLI3, TNRC6C, HNRNPH3, CSTF3,
ABL1, OR11L1, CILK1, SMC3, PCED1B, CDKN2A, ZFP36L1, CLNK, SS18, COCH, SNX9, SLC6A1, NCF2, DDAH1, ALDOB, SLC11A1, GRB7, GABRD, UQCC4, SLC17A9, MSR1, SDHC, VPS52, AKT2, CXCL14,
ITGB8, DIS3L2, ESAM, PDCD1, PDLIM5, SIX5, SLC9A3, CCNG1, ZNF569, SCNN1A, FBXO25, TSPYL1, RB1, ARFGAP2, RNF114, FYN, SLC6A20, PTBP1, MMP28, MOXD1, OR1B1, ZNF644, LRRTM1, GPAT2, NUDT16L1,
PCDHGA8, QSOX2, NEURL3, SEMA4C, LYPD5, CASQ2, ARHGEF39, SAPCD2, LRRC3B, PCDHGC3, LRRD1, THRAP3, IYD, ECHDC1, ETS2, SLMAP

Gene list: liminal part of the r7 alar plate
